Organism: Homo sapiens
Source: Harmonizome dataset HMDB Metabolites of Enzymes
Set type: metabolite
Association: protein-metabolite associations by manual literature curation
Measurement: association by literature curation

Genes (34):
APOA1, APOA4, APOA5, APOB, APOC3, APOE, CD36, CEL, CES1, CETP, CPT1A, CPT1B, CPT2, DGAT1, DGAT2, LIPA, LIPC, LIPE, LIPF, LIPG, LPL, MGLL, MOGAT1, MOGAT2, MOGAT3,
MTTP, P4HB, PLB1, PNLIP, PNLIPRP1, PNLIPRP2, PNPLA3, PNPLA4, SLC27A1

Gene list: TG(16:1(9Z)/18:2(9Z,12Z)/18:4(6Z,9Z,12Z,15Z))
Link: http://www.hmdb.ca/metabolites/HMDB48759
